InterPro Predicted Protein Domain Annotations
Organism: Homo sapiens
Source: Harmonizome
Protein domains predicted for gene products based on sequence similarity to known domain signatures

## Peptidase M14B, caboxypeptidase D
Genes: CPD

## Brix domain
Genes: BRIX1, IMP4, PPAN, RPF1, RPF2

## Parkin co-regulated protein
Genes: PACRG, PACRGL

## Protein of unknown function DUF2358
Genes: C6orf136

## Neuregulin
Genes: NRG1

## Glypican-1
Genes: GPC1

## Erythropoietin receptor
Genes: EPOR

## Protein of unknown function DUF1241
Genes: PDCD10

## Sodium:neurotransmitter symporter, taurine
Genes: SLC6A6

## Protein of unknown function DUF4634
Genes: C1orf54

## THO complex, subunitTHOC2, N-terminal
Genes: THOC2

## Syntrophin
Genes: SNTA1, SNTB1, SNTB2, SNTG1, SNTG2

## Lipoxygenase, mammalian
Genes: ALOX12, ALOX12B, ALOX15, ALOX15B, ALOX5, ALOXE3

## Domain of unknown function DUF1693
Genes: TENT5A, TENT5B, TENT5C, TENT5D

## NADH-ubiquinone oxidoreductase 1 subunit C1
Genes: NDUFC1

## Zinc finger protein 131
Genes: ZBTB35

## Domain of unknown function DUF1897
Genes: FUBP1, KHSRP

## Prokineticin domain
Genes: DKK4, PROK1, PROK2

## N-lysine methyltransferase SETD6
Genes: SETD6

## CXC chemokine receptor 7
Genes: ACKR3

## Phosphoribosyltransferase C-terminal
Genes: MCTP1, MCTP2

## Domain of unknown function DUF4525
Genes: CCDC126, MGAT5

## Zygote arrest protein 1
Genes: ZAR1, ZAR1L

## Aquaporin 7
Genes: AQP7

## Spindlin-2
Genes: SPIN2A, SPIN2B

## Peptidase S1C
Genes: HTRA1, HTRA2, HTRA3, HTRA4

## Sodium:neurotransmitter symporter, GABA, GAT-2
Genes: SLC6A13

## TRAPP I complex, Bet3
Genes: TRAPPC3, TRAPPC3L

## Bile acid:sodium symporter
Genes: SLC10A1, SLC10A2, SLC10A3, SLC10A6

## Midline-1
Genes: MID1

